Organism: Drosophila melanogaster
Source: FlyEnrichr library GO Biological Process GeneRIF Predicted zscore
Set type: genes predicted for the term from their co-expression with genes already linked to it

Genes (34):
- AGO1 (Argonaute-1)
- aPKC (atypical protein kinase C)
- Atg1 (Autophagy-related 1)
- Atg17 (Autophagy-related 17)
- chn (charlatan)
- Cip4 (Cdc42-interacting protein 4)
- comm (commissureless)
- dlg1 (discs large 1)
- dock (dreadlocks)
- EcR (Ecdysone receptor)
- elav (embryonic lethal abnormal vision)
- Fak (Focal adhesion kinase)
- HDAC4 (Histone deacetylase 4)
- Keap1 (Keap1)
- Lar (Leukocyte-antigen-related-like)
- Met (Methoprene-tolerant)
- Mkk4 (MAP kinase kinase 4)
- Mkp3 (Mitogen-activated protein kinase phosphatase 3)
- msl-2 (male-specific lethal 2)
- Pak (p21-activated kinase)
- Pc (Polycomb)
- Pka-C1 (Protein kinase, cAMP-dependent, catalytic subunit 1)
- Ptp4E (Protein tyrosine phosphatase 4E)
- Rbfox1 (RNA-binding Fox protein 1)
- RhoGAPp190 (Rho GTPase activating protein p190)
- rut (rutabaga)
- S (Star)
- S6kII (Ribosomal protein S6 kinase II)
- Sema1a (Semaphorin 1a)
- Sxl (Sex lethal)
- TBPH (TAR DNA-binding protein-43 homolog)
- Toll-6 (Toll-6)
- Traf4 (TNF-receptor-associated factor 4)
- wdb (widerborst)

Set: adult somatic muscle development (GO:0007527)
